Organism: Drosophila melanogaster
Source: Alliance of Genome Resources disease annotations
Evidence codes: IEA electronic annotation

Associated genes (3):
- Best2 (Bestrophin 2): implicated via orthology, IEA based on BEST1 (Hsa), Best1 (Mmu)
- Best3 (Bestrophin 3): implicated via orthology, IEA based on BEST1 (Hsa), Best1 (Mmu)
- Best1 (Bestrophin 1): implicated via orthology, IEA based on BEST1 (Hsa)

Disease: bestrophinopathy
A macular degeneration that is characterized by central vision loss, an absent electrooculogram light rise and a reduced electroretinogram, has material basis in autosomal recessive inheritance of homozygous or compound heterozygous mutation in the BEST1 gene on chromosome 11q12.
Identifier: DOID:0050662
Synonyms: ARB; autosomal recessive bestrophinopathy
Parent terms: is a macular degeneration; is a retinal disease; is a Hereditary Eye Diseases
